Organism: Mus musculus
Source: miEAA, GO Annotations indirect mature

microRNAs (32):
mmu-miR-33-5p, mmu-miR-880-3p, mmu-miR-466i-5p, mmu-miR-717, mmu-miR-329-3p, mmu-miR-374b-5p, mmu-miR-466l-5p, mmu-miR-509-5p, mmu-miR-882, mmu-miR-136-5p, mmu-miR-495-3p, mmu-miR-340-5p, mmu-miR-3064-3p, mmu-miR-34b-5p, mmu-miR-466k, mmu-miR-1941-3p, mmu-miR-362-3p, mmu-miR-9-5p, mmu-miR-758-3p, mmu-miR-124-3p, mmu-miR-669g, mmu-miR-3473a, mmu-miR-425-5p, mmu-miR-741-3p, mmu-miR-466d-5p,
mmu-miR-369-3p, mmu-miR-1192, mmu-miR-1188-5p, mmu-miR-149-5p, mmu-miR-24-3p, mmu-miR-1264-3p, mmu-miR-185-5p

microRNA set: mannosyl-oligosaccharide 1,2-alpha-mannosidase activity (GO:0004571)
